GO term: isocitrate dehydrogenase (NAD+) activity
Species: Dictyostelium discoideum
Database: Gene Ontology annotations
Description: Catalysis of the reaction: isocitrate + NAD+ = 2-oxoglutarate + CO2 + NADH.
Identifier: GO:0004449
Synonyms: isocitrate dehydrogenase (NAD) activity; isocitrate:NAD+ oxidoreductase (decarboxylating); NAD dependent isocitrate dehydrogenase activity; NAD isocitrate dehydrogenase activity; NAD isocitric dehydrogenase activity; NAD-linked isocitrate dehydrogenase activity
Parent terms: is a isocitrate dehydrogenase [NAD(P)+] activity
Aspect: molecular function
Evidence codes: IBA biological aspect of ancestor; IEA electronic annotation; ISS sequence or structural similarity

Genes annotated directly (2):
- idhA (isocitrate dehydrogenase (NAD+)): enables, IEA; ISS; IBA
- idhB (isocitrate dehydrogenase (NAD+)): enables, IEA; ISS; IBA
